Organism: Homo sapiens
Source: ChEA3 tissue library, osteoblast
Content: genes co-expressed with the factor in samples of this tissue

Co-expressed genes (300):
RP1-66H9.1 CTD-2311B13.10 KCNK15 RP11-256K9.1 NDUFB5P2 CASKP1 NEK10 LINC03043 ZNF863P IGHG2 OR52B1P RP11-477L16.2 DPPA5P1 OR10A2 IGHA1 RP5-879K22.1 OR52E6 AC004004.2 AC004022.7 CTD-2127O16.2 DAZ2 DAZ3 HSD17B7P1 IGHV3-15 IGHV3-21
IGHV3-30 IGHV4-28 IGHV4-59 IGKV3-20 IGLV3-25 KRT19P6 LCN1P1 LLNLF-136C3.1 MRPL57P7 MTCO1P21 MTND4P3 OR2BH1P OR2L9P OR2X1P OR52E4 OR52E7P RBM22P7 REREP2Y RP11-388E23.3 RP11-556G22.1 RP11-745H7.1 SFTPA3P TRAJ47 UBE2V1P3 B3GNTL1P2
NEBL CH17-212P11.4 CTA-326K9.1 CCNQP2 FAM8A4P GOT2P5 IGHG4 IGHJ5 IGHV1-18 IGHV1-69-2 IGHV4-39 IGHV8-51-1 IGKV1D-12 LA16C-60G3.5 MRPS36P3 MTND4LP18 MTND6P6 MTRNR2L9 OR10J1 OR4K12P OR51K1P OR52Q1P PYDC2 RP1-138A5.2 RP1-267D11.1
RP11-108N13.1 RP11-11L12.2 RP11-125O5.2 RP11-360D2.1 RP11-362M19.1 RP11-37O16.8 RP11-402G3.6 RP11-403N16.5 RP11-557B9.1 RP11-572C15.3 RP11-622J9.1 RP3-354N19.1 RPS23P4 TRAJ14 TRAJ55 TRAJ61 XKRY DUSP12P1 RP11-354B3.1 KB-1592A4.16 GSTA10P IGHV5-51 OR52E5 RP11-1195F20.7 RP11-91J3.1
AC006499.4 CHCHD2P7 ARF1P3 MTND1P33 SLC14A1 RPL23AP63 RP11-127H13.1 OR2A2 IGHV4-34 RP13-225O21.5 OR7E159P MTCYBP17 RP11-496I2.5 RP6-22P16.1 VN1R90P RPL26P9 OR10AA1P RP11-505P4.5 TNFRSF19 TAS2R8 RP11-767L7.1 RP11-292B8.2 TAS2R63P AIMP1P1 RPS20P15
RP11-17G11.1 IGKV1-5 CATSPERT RP11-259G18.2 IGHV2-5 OR51B3P SERF1AP1 OR51B6 RP11-71C5.2 TMPRSS11D IGHV1-46 OR52D1 WDR86 COX6CP15 TAS2R46 ZNF75A RP3-520B18.1 C1GALT1 CDY4P PM20D1 CTD-2146O16.1 CCNL2P1 NDUFB4P1 SLC26A1 RP3-453I5.2
PCNAP1 DNAJC19P8 IGKV3D-15 KRT8P46 RP11-483M24.2 AC074375.1 OR2L3 RP11-328P23.3 TRAJ5 SERINC5 AC003989.4 AGKP1 VIT MRPL49P2 RP11-397P13.6 RP11-154D3.1 ZNF839P1 RP11-384A12.1 RPL17P17 SLC4A7 RP11-263C24.3 SDHCP3 ARHGEF3 RP13-461N9.2 CTB-56J15.1
SMIM5 HRNR FAM204CP RP11-1070B7.3 RP11-310E22.6 RP11-680G24.4 TPRG1 RP11-351O1.4 EDDM3CP RP11-307N16.6 KRT18P31 CYCSP23 KB-1205A7.1 RPL9P16 ANKRD30B RP11-666A8.11 MTATP6P21 H2AC20 TRIM60P13 FZD5 LIFR CFL1P3 KANSL1 RP11-108A14.2 PSD3
AC007327.6 RP11-506H20.2 GCNT1 RP11-541M12.3 OR7E13P NDUFA8P1 MLH3 KCNJ15 CSPG4P11 AP004289.2 BMS1P22 EML2 CCDC144CP FOLH1 SMG1P5 H4C2 ITGB8 HSPD1P11 LPIN1 PRH2 PSMA6P1 NAV3 RP11-525G12.1 AC084290.2 KRT18P60
AC130709.1 RP11-272L13.2 SFRP4 PDXDC2P RP11-631M6.3 RP11-529H22.1 GS1-115G20.2 DYNC2H1 ABCA1 ENO1P3 ILF2P1 TBCAP2 SPATA13 H2AC15 USP9YP19 AC069213.4 HOXA6 DAOA AC066692.3 RTL1 IPO8P1 TRPS1 FTH1P26 OSBPL8 TAS2R9
FBXW7 RP11-28O3.1 DST RP1-102G20.4 HNRNPA1P76 DUTP7 RP11-445J14.1 UBE2L2 APELA FNIP1 RP11-20L24.1 TAS2R50 BMP2K LRP2BP RP11-572F4.1 LRRC37A2 CTB-152G17.5 AC006028.11 TSC1 RP11-39E3.4 RP11-556O9.3 RP11-1J11.1 OR7E2P ESR1 RP11-8L18.3
ABCA6 LRBA DUXAP9 NEK11 H2AC19 STXBP5 MAPK10 ZNF460 RP11-49P4.7 H4C16 RP11-420B22.2 SLC35F5 H4C5 TIAM2 ANKRD30BL RPL12P20 DNM1P33 CHAD KRT8P44 SRMP2 SAMM50P1 MTSS1 LINGO3 CTD-2207O23.3 SMG1P1

Transcription factor: ZNF727 (zinc finger protein 727)
